GO term: muscle organ development
Species: Rattus norvegicus
Database: Gene Ontology annotations
Description: The process whose specific outcome is the progression of the muscle over time, from its formation to the mature structure. The muscle is an organ consisting of a tissue made up of various elongated cells that are specialized to contract and thus to produce movement and mechanical work.
Identifier: GO:0007517
Parent terms: is a animal organ development; is a muscle structure development
Child terms with annotated genes: visceral muscle development (1); branchiomeric skeletal muscle development (3); muscle organ morphogenesis (91); skeletal muscle organ development (193)
Aspect: biological process
Evidence codes: IBA biological aspect of ancestor; IEA electronic annotation; IEP expression pattern; ISO sequence orthology; ISS sequence or structural similarity; NAS non-traceable author statement

Genes annotated directly (14):
- Ak1 (adenylate kinase 1): involved in, IEP PMID:8468325
- Ak3 (adenylate kinase 3): involved in, IEP PMID:8468325
- Chd2 (chromodomain helicase DNA binding protein 2): involved in, ISO
- Coprs (coordinator of PRMT5 and differentiation stimulator): involved in, ISO
- Fxr1 (FMR1 autosomal homolog 1): acts upstream of or within, ISO | involved in, ISS; ISO
- Kremen1 (kringle containing transmembrane protein 1): involved in, NAS PMID:11267660
- Ky (kyphoscoliosis peptidase): acts upstream of or within, ISO | involved in, IBA
- Lmna (lamin A/C): involved in, ISO
- Mkx (mohawk homeobox): involved in, IBA; ISO
- Myf5 (myogenic factor 5): acts upstream of or within, ISO | involved in, IEA
- Myod1 (myogenic differentiation 1): acts upstream of or within, ISO | involved in, IEA
- Myog (myogenin): acts upstream of or within, ISO | involved in, IEA
- Trim72 (tripartite motif containing 72): involved in, ISS; IEA; ISO
- Zbtb42 (zinc finger and BTB domain containing 42): involved in, ISS; ISO

Genes annotated directly: acts upstream of or within, ISO (20):
- Chkb (choline kinase beta)
- Asnsd1 (asparagine synthetase domain containing 1)
- H1f5 (H1.5 linker histone, cluster member)
- Etv1 (ETS variant transcription factor 1)
- Lama5 (laminin subunit alpha 5)
- Nrg1 (neuregulin 1)
- Cryab (crystallin, alpha B)
- Pax3 (paired box 3)
- Col6a1 (collagen type VI alpha 1 chain)
- Vps13b (vacuolar protein sorting 13 homolog B)
- Tcf15 (transcription factor 15)
- Chat (choline O-acetyltransferase)
- Met (MET proto-oncogene, receptor tyrosine kinase)
- Large1 (LARGE xylosyl- and glucuronyltransferase 1)
- Tbx1 (T-box transcription factor 1)
- Msx1 (msh homeobox 1)
- Jph1 (junctophilin 1)
- Alx4 (ALX homeobox 4)
- Dmd (dystrophin)
- Scn8a (sodium voltage-gated channel alpha subunit 8)

Genes annotated directly: involved in, IEA (8):
- Fhl1 (four and a half LIM domains 1)
- Fhl4 (four and a half LIM domains 4)
- Hey1 (hes-related family bHLH transcription factor with YRPW motif 1)
- Hey2 (hes-related family bHLH transcription factor with YRPW motif 2)
- Heyl (hes-related family bHLH transcription factor with YRPW motif-like)
- Myf6 (myogenic factor 6)
- Sgcb (sarcoglycan, beta)
- Tgfb2 (transforming growth factor, beta 2)

Further genes annotated to more specific terms (256):
Gpx1, Col3a1, Ero1a, Prox1, Rxrg, Maff, Ptcd2, Itga7, Hoxd9, Lemd2, Naglu, Egr1, Ryr1, Ass1, Ppp3cb, Med20, Ckmt2, Hsd17b1, Dner, Sox11, Myl6, Homer1, Egln1, Bcl9l, Ncor1,
B4galnt2, Six4, Myorg, Bcl9, Smyd1, Lmod3, Myoz2, Fos, Fktn, Cntf, Des, P2rx2, Cflar, Bmp2, Wnt3a, Smad7, Foxc2, Heg1, Gsc, Asl, Myh7, Efemp2, Skil, Dcn, Adarb1,
Wt1, Cited2, Med1, Kel, Ankrd33, Bin3, Mir143, Fgfr2, Xk, Vamp5, Pou4f1, Kcnab1, Chrna1, Foxn2, Cav2, Pitx2, Myh15, Dll4, Hand1, Col11a1, Srpk3, Zfpm1, Wnt2, Tnni1, Sirt6,
Tnnc1, Cops2, Ski, Casq1, Ppif, Rxra, Erbb2, Foxp1, Eln, Cacna1s, Plec, Zfpm2, Gpcpd1, Cfl2, Sin3b, Egr2, Nr2f2, Msc, Bmp10, Snw1, Gtf3c5, Negr1, Asb2, Pax5, Csf1r,
Tnnt2, Hoxd10, Nfix, Hlx, Hspa8, Fzd1, Sap30, Ccm2l, Hivep3, Ep300, Serp1, Hlf, H19, Sox8, Myoz1, Nr4a1, Pax7, Cav1, Tpm1, Ednra, Fkbp1a, Mylk2, Foxh1, Lif, Ryr2,
Ankrd1, Vrk3, Ttn, Isl1, Vps54, Meox2, Myt1, Nf1, Eng, Ppp3ca, Tbx20, Mapk14, Klhl41, Spg11, Mylk, Smo, Nog, Wnt10b, Myc, Dmrta2, Hmg20b, Stac3, Rtl1, Pitx1, Notch1,
Neurl1, Ube4b, Cntnap2, Fzd2, Tgfb1, Klf5, Nkx2-5, Mir145, Nfatc3, Arrdc2, Myh14, Ckmt1, Mbnl1, Fgfrl1, Disp1, LOC102551071, Smad4, Bmpr1a, Megf10, Ark2n, Myom2, Tcap, S1pr1, Rcan1, Stra6,
Mef2d, Myom1, Sgce, Pmp22, Ngfr, Vangl2, Cdk5, Ldha, Chd7, Cntnap1, Mef2c, Fmr1, Cntfr, Ccnt2, Eomes, Eef2, Crhr2, Cdon, Asz1, Mybpc3, Myl6l2, Gmppa, Popdc1, Klhl40, Svil,
Foxc1, Abcc9, Mymx, Tnni3, Flnb, Tgfbr3, Phox2b, Vax1, Rhoa, Emd, Nphs1, Lemd3, Atf3, Foxp2, Actc1, P2rx5, Col19a1, Myl3, Erbb3, Foxl2, Selenon, Mos, Pkp2, Mettl8, Tcf21,
Zfp689, Vgll2, Xirp2, Acta1, Smtnl1, Dll1, Shox2, Ankrd2, Tgfbr1, Dsp, Mir195, Mettl21c, Scx, Rbpj, Myh6, Fkrp, Btg2, Bcl2l13, Rb1, Mnx1, Lrp2, Zbtb18, Myl11, Ly6e, Scn11a,
Mstn, Chrnd, Six1, Arid5b, Myl2, Ctsb
